Acromegaly
Homo sapiens, Harmonizome dataset HuGE Navigator Gene-Phenotype Associations

A disease of metabolism that has_material_basis_in excessive growth hormone production which results_in enlargement located_in limb. (Human Disease Ontology, DOID_2449)

Set type: phenotype
Association: gene-phenotype associations by automated GWAS curation
Measurement: genetic association by text-mining

Genes (19):
MTHFR, PDE11A, IGFBP3, SSTR5, AGT, CDKN1B, CYP11B2, ADH1C, UGT1A1, AIP, ADRB2, AGTR1, ADH1B, SSTR2, OGG1, APOE, ACE, IGF1, GHR
